Gene set: HCC2218
Species: Homo sapiens
Database: Harmonizome dataset COSMIC Cell Line Gene CNV Profiles
Description: disease: primary ductal carcinoma (Cell Line Ontology, CLO_0003652)
Set type: cell line
Association: gene-cell line associations by copy number variation of gene across cell lines
Measurement: copy number variation by microarray

High copy number (240):
MIR3620, TRIM17, ZNF678, ZNF847P, H3-4, JMJD4, CCSAP, GUK1, RAB4A, IBA57, AGT, ARF1, ACTA1, TRIM11, WNT3A, PGBD5, URB2, C1orf35, OBSCN-AS1, RHOU, TAF5L, GALNT2, WNT9A, NUP133, DUSP5P1,
H2AC25, MRPL55, COG2, SPHAR, ABCB10, H2BC26, SNAP47, MIR5008, OBSCN, MIR4666A, RNF187, GJC2, PRSS38, LOC100130093, CHAD, MIXL1, LOC149373, GPR142, CD300C, RAB37, TTYH2, ARV1, MIR1182, FAM89A, BTBD17,
MYCBPAP, CD300LF, CD300A, CD300LB, PSEN2, KIF19, CAPN9, LIN9, MGC16275, GPRC5C, RPL38, CD300LD-AS1, RSAD1, TTC13, MIR3615, DNAI2, CD300E, TRIM67, ACSF2, CD300LD, EME1, LINC00469, LRRC59, SPOP, SLC35B1,
EGLN1, FDXR, C1orf198, STUM, MRPL27, GRIN2C, EXOC8, SPRTN, NHERF1, SDK2, LOC400620, NAT9, EPN3, PARP1, FSAF1, NGFR, SPATA20, CACNA1G-AS1, GNPAT, NXPH3, XYLT2, ITPKB, SLC38A12, PPP1R9B, GRB2,
DLX3, DLX4, H1-9P, PDK2, SGCA, ITGA3, SNRPD2P2, TMEM92, PHB1, LOC284080, FLJ45513, SAMD14, HID1, ATP5PD, SLC16A5, USH1G, KCTD2, CACNA1G, CDR2L, MIR3678, MRPL58, OTOP2, FADS6, OTOP3, COL1A1,
ABCC3, TOB1, CACNG4, GNGT2, CASKIN2, LUC7L3, SLC25A19, NT5C, CACNG1, CACNG5, KAT7, ARMC7, ABI3, ANKRD40CL, NUP85, ZNF652, TAC4, LOC100287042, MRPS7, FAM117A, PTRH2, TSEN54, FLJ40194, TOB1-AS1, JPT1,
WFIKKN2, SPAG9, GGA3, PHOSPHO1, ANKRD40, MIF4GD, SUMO2, IGF2BP1, HOXB3, SAP30BP, LLGL2, TUBD1, MIR10A, CLTC, GIP, HELZ, HOXB8, MIR634, HOXB4, HOXB5, ERLN, MIR21, SMIM5, HOXB7, MYO15B,
RECQL5, PRKCA, B4GALNT2, LOC653653, TTLL6, RNFT1, HOXB13, ATP5MC1, MIR3185, HOXB-AS3, RPS6KB1, CALCOCO2, HOXB-AS1, SKAP1, HOXB9, UBE2Z, CA4, HOXB1, HOXB6, SNF8, HOXB2, MIR196A1, MIR4737, INTS2, TBC1D3P1-DHX40P1,
HEATR6, LINC02875, TBX4, NACA2, MED13, TBX2, CHCT1, PPM1D, BRIP1, APPBP2, BCAS3, USP32, CDK12, NEUROD2, PPP1R1B, STARD3, PNMT, TCAP, ERBB2, MIR4728, PGAP3, GRB7, MIEN1, NTPCR, PCNX2,
MAP10, CDC42BPA, SIPA1L2, COQ8A, TSNAX-DISC1, DISC2, TSNAX, DISC1, LINC00582, TMEM94, VMP1, SNTG1, SCARNA20, ADAM6, FAM30A

Low copy number (4):
CDH3, CDH1, CFHR3, CFHR1
